Organism: Arabidopsis thaliana
Source: Gene Ontology annotations
Aspect: molecular function
Evidence codes: IBA biological aspect of ancestor; IDA direct assay; IEA electronic annotation; IMP mutant phenotype

Genes annotated directly (3):
- ASA1: enables, IMP PMID:1392592; IDA PMID:7972519; IEA
- ASA2: enables, IEA
- AT3G55870: enables, IEA

Genes annotated directly: contributes to, IBA | enables, IEA (6):
AT1G25083, AT1G24909, AT5G57890, AT1G25155, AT1G24807, ASB1

GO term: anthranilate synthase activity
Catalysis of the reaction: chorismate + L-glutamine = anthranilate + pyruvate + L-glutamate.
Identifier: GO:0004049
Parent terms: is a oxo-acid-lyase activity
